Organism: Homo sapiens
Source: Harmonizome dataset Rummagene Transcription Factor Associations 2026
Set type: transcription factor
Association: gene-transcription factor associations from automated text-mining of biomedical literature
Measurement: association by text-mining

Genes (22):
- C17orf100 (chromosome 17 open reading frame 100)
- KLF9 (KLF transcription factor 9)
- CPT1A (carnitine palmitoyltransferase 1A)
- ZFPL1 (zinc finger protein like 1)
- PRR15L (proline rich 15 like)
- H4C4 (H4 clustered histone 4)
- LACTB (lactamase beta)
- EXTL3 (exostosin like glycosyltransferase 3)
- ACP5 (acid phosphatase 5, tartrate resistant)
- ZNF605 (zinc finger protein 605)
- WAS (WASP actin nucleation promoting factor)
- LIPC (lipase C, hepatic type)
- SHISA3 (shisa family member 3)
- PDE4DIP (phosphodiesterase 4D interacting protein)
- NXPE4 (neurexophilin and PC-esterase domain family member 4)
- FXYD2 (FXYD domain containing ion transport regulator 2)
- KLRF1 (killer cell lectin like receptor F1)
- ZNG1F (Zn regulated GTPase metalloprotein activator 1F)
- UFL1 (UFM1 specific ligase 1)
- FCRLB (Fc receptor like B)
- LY96 (lymphocyte antigen 96)
- MYBPC1 (myosin binding protein C1)

Gene list: PMC7616986-EMS181817-supplement-Supplemenatry_tables.pdf-243-ZNF878_ZNF878
Study: PMC7616986
